female gonad development
Homo sapiens, Gene Ontology annotations

The process whose specific outcome is the progression of the female gonad over time, from its formation to the mature structure.

Identifier: GO:0008585
Parent terms: is a gonad development; part of development of primary female sexual characteristics
Child terms with annotated genes: ovarian follicle development (35); ovulation from ovarian follicle (4); ovarian follicle atresia (1); luteinization (4); luteolysis (7)
Aspect: biological process
Evidence codes: IBA biological aspect of ancestor; IEA electronic annotation; IEP expression pattern; IMP mutant phenotype; ISS sequence or structural similarity; TAS traceable author statement

Genes annotated directly (11):
- AMHR2 (anti-Mullerian hormone receptor type 2): involved in, IEA
- CCDC182 (coiled-coil domain containing 182): involved in, ISS; IEA
- CYP19A1 (cytochrome P450 family 19 subfamily A member 1): involved in, IBA
- FSHR (follicle stimulating hormone receptor): involved in, TAS PMID:7553856
- IDH1 (isocitrate dehydrogenase (NADP(+)) 1): involved in, IEA
- INHBB (inhibin subunit beta B): involved in, IEA
- NR2F2 (nuclear receptor subfamily 2 group F member 2): involved in, IMP PMID:29478779
- NR5A1 (nuclear receptor subfamily 5 group A member 1): involved in, IMP PMID:27378692; IEA
- NUP107 (nucleoporin 107): involved in, IMP PMID:26485283
- QSOX2 (quiescin sulfhydryl oxidase 2): involved in, ISS; IEA
- ZFP42 (ZFP42 zinc finger protein): involved in, IEP PMID:18281244

Further genes annotated to more specific terms (43):
VEGFA LEP CASP3 MMP14 GNAS AMH SLIT2 MMP19 FSHB PTPRN LSM14B NOTCH1 ZNF830 NR5A2 PDGFRA ROBO2 NPR2 KITLG EIF2B5 LHCGR KIT CEBPB SMAD4 AKAP8 TNFAIP6
HYAL3 INHBA BMPR1B FOXL2 LHB CTNNA1 CGA SLIT3 NPPC EIF2B2 EIF2B4 CASP2 EREG ANG INHA NRIP1 SOD1 MMP2
